Organism: Mus musculus
Source: miEAA, GO Annotations indirect mature

microRNAs (121):
mmu-let-7b-5p, mmu-miR-101a-3p, mmu-miR-101b-3p, mmu-miR-106b-5p, mmu-miR-107-3p, mmu-miR-124-3p, mmu-miR-125a-5p, mmu-miR-125b-5p, mmu-miR-129-5p, mmu-miR-130b-3p, mmu-miR-138-5p, mmu-miR-144-3p, mmu-miR-146b-5p, mmu-miR-148a-3p, mmu-miR-148b-3p, mmu-miR-152-3p, mmu-miR-155-5p, mmu-miR-15a-5p, mmu-miR-17-5p, mmu-miR-181a-5p, mmu-miR-181b-5p, mmu-miR-185-5p, mmu-miR-1894-5p, mmu-miR-1897-5p, mmu-miR-18a-5p,
mmu-miR-1943-5p, mmu-miR-1955-5p, mmu-miR-195a-5p, mmu-miR-1960, mmu-miR-199a-5p, mmu-miR-19a-3p, mmu-miR-19b-3p, mmu-miR-1a-3p, mmu-miR-1b-5p, mmu-miR-200a-3p, mmu-miR-204-5p, mmu-miR-205-5p, mmu-miR-20a-5p, mmu-miR-210-3p, mmu-miR-214-3p, mmu-miR-216a-5p, mmu-miR-217-5p, mmu-miR-21a-5p, mmu-miR-22-3p, mmu-miR-222-3p, mmu-miR-223-3p, mmu-miR-23a-5p, mmu-miR-26a-5p, mmu-miR-26b-5p, mmu-miR-27a-3p,
mmu-miR-297a-5p, mmu-miR-297b-5p, mmu-miR-297c-5p, mmu-miR-29b-2-5p, mmu-miR-29b-3p, mmu-miR-301a-3p, mmu-miR-301b-3p, mmu-miR-3059-5p, mmu-miR-3076-5p, mmu-miR-3082-5p, mmu-miR-3089-5p, mmu-miR-3090-3p, mmu-miR-3105-5p, mmu-miR-326-3p, mmu-miR-329-3p, mmu-miR-335-3p, mmu-miR-335-5p, mmu-miR-342-3p, mmu-miR-344d-3p, mmu-miR-344e-3p, mmu-miR-344f-5p, mmu-miR-3473a, mmu-miR-3473c, mmu-miR-34a-5p, mmu-miR-34b-5p,
mmu-miR-351-5p, mmu-miR-362-3p, mmu-miR-362-5p, mmu-miR-365-3p, mmu-miR-369-3p, mmu-miR-374b-5p, mmu-miR-378b, mmu-miR-410-3p, mmu-miR-466d-5p, mmu-miR-466f, mmu-miR-466f-3p, mmu-miR-466f-5p, mmu-miR-466h-5p, mmu-miR-466i-3p, mmu-miR-466i-5p, mmu-miR-466j, mmu-miR-466k, mmu-miR-466l-5p, mmu-miR-466m-3p, mmu-miR-466m-5p, mmu-miR-466n-5p, mmu-miR-466o-3p, mmu-miR-466q, mmu-miR-467f, mmu-miR-486a-5p,
mmu-miR-494-3p, mmu-miR-499-5p, mmu-miR-501-5p, mmu-miR-503-5p, mmu-miR-5107-5p, mmu-miR-541-5p, mmu-miR-568, mmu-miR-615-5p, mmu-miR-665-3p, mmu-miR-669f-3p, mmu-miR-669m-5p, mmu-miR-670-5p, mmu-miR-687, mmu-miR-690, mmu-miR-693-3p, mmu-miR-696, mmu-miR-706, mmu-miR-758-3p, mmu-miR-7b-5p, mmu-miR-882, mmu-miR-9-5p

microRNA set: negative regulation of cell cycle (GO:0045786)
